Gene set: PC(20:0/18:1(9Z))
Species: Homo sapiens
Database: Harmonizome dataset HMDB Metabolites of Enzymes
Link: http://www.hmdb.ca/metabolites/HMDB08269
Set type: metabolite
Association: protein-metabolite associations by manual literature curation
Measurement: association by literature curation

Genes (77):
- PLA2G2A (phospholipase A2 group IIA)
- PLTP (phospholipid transfer protein)
- PLSCR4 (phospholipid scramblase 4)
- ATP9A (ATPase phospholipid transporting 9A)
- ATP10A (ATPase phospholipid transporting 10A (putative))
- PLSCR2 (phospholipid scramblase 2)
- PITPNA (phosphatidylinositol transfer protein alpha)
- SGMS2 (sphingomyelin synthase 2)
- PTDSS1 (phosphatidylserine synthase 1)
- PLA2G12B (phospholipase A2 group XIIB)
- LPCAT1 (lysophosphatidylcholine acyltransferase 1)
- CEPT1 (choline/ethanolamine phosphotransferase 1)
- LYPLA1 (lysophospholipase 1)
- PITPNM3 (PITPNM family member 3)
- PITPNM2 (phosphatidylinositol transfer protein membrane associated 2)
- PITPNB (phosphatidylinositol transfer protein beta)
- PLA2G4C (phospholipase A2 group IVC)
- ATP8B4 (ATPase phospholipid transporting 8B4 (putative))
- PITPNM1 (phosphatidylinositol transfer protein membrane associated 1)
- APOA5 (apolipoprotein A5)
- PLSCR1 (phospholipid scramblase 1)
- PLA2G4D (phospholipase A2 group IVD)
- PLA2G2C (phospholipase A2 group IIC)
- PLA2G1B (phospholipase A2 group IB)
- ATP8B3 (ATPase phospholipid transporting 8B3)
- PCTP (phosphatidylcholine transfer protein)
- PLD6 (phospholipase D family member 6)
- PLA2G2F (phospholipase A2 group IIF)
- LPCAT2 (lysophosphatidylcholine acyltransferase 2)
- ATP11A (ATPase phospholipid transporting 11A)
- PLA2G15 (phospholipase A2 group XV)
- ATP8B2 (ATPase phospholipid transporting 8B2)
- CLC (Charcot-Leyden crystal galectin)
- CHPT1 (choline phosphotransferase 1)
- LYPLA2 (lysophospholipase 2)
- PLA2G5 (phospholipase A2 group V)
- ATP10B (ATPase phospholipid transporting 10B (putative))
- ARFGAP1 (ARF GTPase activating protein 1)
- PLA2G2E (phospholipase A2 group IIE)
- ATP8A2 (ATPase phospholipid transporting 8A2)
- SGMS1 (sphingomyelin synthase 1)
- ATP11B (ATPase phospholipid transporting 11B (putative))
- PLCD3 (phospholipase C delta 3)
- PLB1 (phospholipase B1)
- PEBP4 (phosphatidylethanolamine binding protein 4)
- PLA2G3 (phospholipase A2 group III)
- PNPLA6 (patatin like domain 6, lysophospholipase)
- PLA2G10 (phospholipase A2 group X)
- PLD3 (phospholipase D family member 3)
- PLD4 (phospholipase D family member 4)
- MOGAT2 (monoacylglycerol O-acyltransferase 2)
- PEBP1 (phosphatidylethanolamine binding protein 1)
- LPCAT3 (lysophosphatidylcholine acyltransferase 3)
- PEMT (phosphatidylethanolamine N-methyltransferase)
- ATP10D (ATPase phospholipid transporting 10D (putative))
- PLA2G4F (phospholipase A2 group IVF)
- LRAT (lecithin retinol acyltransferase)
- PCYT1B (phosphate cytidylyltransferase 1B, choline)
- PLSCR5 (phospholipid scramblase family member 5)
- BDH1 (3-hydroxybutyrate dehydrogenase 1)
- ATP11C (ATPase phospholipid transporting 11C (ATP11C blood group))
- PCYT1A (phosphate cytidylyltransferase 1A, choline)
- PLA2G4B (phospholipase A2 group IVB)
- CHKA (choline kinase alpha)
- PLSCR3 (phospholipid scramblase 3)
- ABCB4 (ATP binding cassette subfamily B member 4)
- PLA2G2D (phospholipase A2 group IID)
- ATP8A1 (ATPase phospholipid transporting 8A1)
- PLD2 (phospholipase D2)
- PLA2G12A (phospholipase A2 group XIIA)
- LCAT (lecithin-cholesterol acyltransferase)
- PLA2G6 (phospholipase A2 group VI)
- PLA2G4A (phospholipase A2 group IVA)
- PLD1 (phospholipase D1)
- ATP8B1 (ATPase phospholipid transporting 8B1)
- PLA2G4E (phospholipase A2 group IVE)
- SCGB1A1 (secretoglobin family 1A member 1)
